GO term: interleukin-15 receptor activity
Species: Homo sapiens
Database: Gene Ontology annotations
Description: Combining with interleukin-15 and transmitting the signal from one side of the membrane to the other to initiate a change in cell activity.
Identifier: GO:0042010
Synonyms: IL-15 receptor activity; IL-15R
Parent terms: is a cytokine receptor activity
Aspect: molecular function
Evidence codes: IBA biological aspect of ancestor; IDA direct assay; IEA electronic annotation; NAS non-traceable author statement

Genes annotated directly (3):
- IL15RA (interleukin 15 receptor subunit alpha): enables, IDA PMID:15123770; IEA; IBA
- IL2RB (interleukin 2 receptor subunit beta): enables, IDA PMID:15123770
- IL2RG (interleukin 2 receptor subunit gamma): enables, IDA PMID:15123770

Complexes and other annotated entities (1):
- Interleukin-15 receptor-ligand complex: enables, NAS PMID:23104097
